# KCMF1 (potassium channel modulatory factor 1)

Organism: Homo sapiens
Source: ChEA3, GTEx co-expression library
Content: the 300 genes whose expression follows the factor's most closely across GTEx samples

Co-expressed genes (300):
COPS3, KPNA1, PLAA, EIF3J, ECPAS, UTP11, RAD23A, EGLN1, PSMC1, TADA2B, KPNA4, ADRM1, USP38, DYM, PRKAR2A, HEXIM2, MIOS, KCNJ11, USO1, FHL3, RPUSD4, SMAP1, RYR1, PSMD12, OPTN,
DCAF6, TMEM233, ADSL, GNPAT, KPNA3, KLHL41, DUSP13B, SNORA31B, COPS5, KEAP1, POPDC3, NAA30, AIMP2, PHKA1, CMYA5, PSMD11, NPLOC4, PSME4, UCP3, PSMD7, BCL2L13, ILRUN, LBX1, E2F6, UBR3,
PGM1, ASB8, PPP3CC, TTN, YBX3, PPP6C, TRIM63, CHRNB1, BRF2, SLC16A10, OBSCN, STAC3, EMC6, SMTNL2, PSMD3, POPDC1-AS1, SIX4, TMEM11, MAFA, CLTCL1, MRLN, NEDD4, IP6K3, PABPC4, UFD1,
COA8, EYA4, MEMO1, TATDN1, TRDN, OSBPL11, ASB12, TRIM52-AS1, CAND2, PDCD2L, RAI1-AS1, METTL22, COQ8A, USP13, JPH1, CLIP1, FAF1, AMFR, ENO3, ASB2, C19orf47, JSRP1, FXR1, FAM222B, RAPSN,
GYG1, TRIM54, CKM, EMC3, PCNT, CFAP61, FEM1A, UBE2G1, PROB1, KLHL40, TAF12-DT, MMADHC, CUL4A, PSMD4, MYO18B, PYGM, KARS1, FASTKD5, HJV, PHTF2, CHAF1B, MKNK2, UBE3A, RNF123, C18orf21,
MRPS18A, UBAC1, LINC01996, KLHL30, TEAD4, SRRD, BTBD1, CACNG6, POLR3E, COX10, FYTTD1, KLHL38, MAPK12, TOX4, ZYG11B, CACNG1, SPRTN, SNORD116-12, CCDC43, ALPK3, SPTB, LRRC2, FLII, TRIM72, CAP2,
MRPL14, MRM3, ITIH6, RAF1, MYBPC2, CDC37L1, PPM1A, SLC29A2, NAA50, ART3, HIF1AN, SPPL2A, PRKRA, MYOZ1, MYPN, GMPR, BEST3, EPS15L1, SYPL2, CHMP1B, RAB12, USF3, GTPBP8, PSMA7, GID4,
CEP20, KANSL2, DHRS7, TMOD4, SMIM2-IT1, NGLY1, MYO18A, KCNA7, STK40, CDNF, TMEM38B, MYF6, SETD3, BLTP3A, ANKRD23, PRKAG3, TPRKB, TNNI2, BIN1, LINGO4, PSMD6, MACO1, USP25, UBFD1, RWDD2B,
PFKM, C5orf22, DMAC2L, NRDC, MCPH1, EIF4E2, DDX59, TBX15, HECTD1, ENDOG, TNNC2, C22orf39, MYBPC1, LRRC47, TMEM38A, PIERCE2, ATP2A1-AS1, TFIP11, CUL2, SH3BGR, IDI2, PRECSIT, ZBTB43, LINC01372, EIF3C,
EGF, ASB5, PSMB6, SLC49A4, CSDE1, ASB16, RASA4B, TYW2, RETREG1, PGPEP1L, PSMB5, ANKRD39, GOLGA4, SYNC, UBE2D1, TRPT1, UBE2D4, RAD23B, CUL5, NFATC3, PPM1B, MRPL36, MACROD1, FZD9, ABLIM2,
GLRX, CNOT4, PRKCQ, SMIM26, AFG3L2, P2RX6, RP9, SCN4A, ART1, ATG4A, NT5C1A, SH3GLB1, TIMM29, RPP25L, UTP4, PPP1R27, RPAP3, USP39, NRAP, VPS4A, GRSF1, EPM2A, TPM3, PTCD1, LINC01563,
CUTC, PHKG1, TSR1, DNASE1L1, PSMD14, CAB39, TNNT3, TNNT1, TMEM201, HMGN3-AS1, RRAGD, PHF20, MYL1, ABCF1, CTDNEP1, FBXO10, ZNF106, CHRNA10, PITX3, MRPS17, DPH2, LIX1L-AS1, ATP2A1, PSMD1, WWP1
